Organism: Homo sapiens
Source: Harmonizome dataset HMDB Metabolites of Enzymes
Set type: metabolite
Association: protein-metabolite associations by manual literature curation
Measurement: association by literature curation

Genes (34):
- LIPG (lipase G, endothelial type)
- PNPLA4 (patatin like domain 4, phospholipase and triacylglycerol lipase)
- LIPF (lipase F, gastric type)
- MOGAT3 (monoacylglycerol O-acyltransferase 3)
- MTTP (microsomal triglyceride transfer protein)
- PNLIPRP1 (pancreatic lipase related protein 1)
- CES1 (carboxylesterase 1)
- PNLIPRP2 (pancreatic lipase related protein 2 (gene/pseudogene))
- CEL (carboxyl ester lipase)
- LPL (lipoprotein lipase)
- DGAT1 (diacylglycerol O-acyltransferase 1)
- APOA5 (apolipoprotein A5)
- APOC3 (apolipoprotein C3)
- MOGAT2 (monoacylglycerol O-acyltransferase 2)
- APOE (apolipoprotein E)
- LIPC (lipase C, hepatic type)
- MGLL (monoglyceride lipase)
- P4HB (prolyl 4-hydroxylase subunit beta)
- CPT2 (carnitine palmitoyltransferase 2)
- DGAT2 (diacylglycerol O-acyltransferase 2)
- CD36 (CD36 molecule (CD36 blood group))
- APOA1 (apolipoprotein A1)
- CPT1A (carnitine palmitoyltransferase 1A)
- LIPE (lipase E, hormone sensitive type)
- MOGAT1 (monoacylglycerol O-acyltransferase 1)
- PLB1 (phospholipase B1)
- LIPA (lipase A, lysosomal acid type)
- APOB (apolipoprotein B)
- SLC27A1 (solute carrier family 27 member 1)
- CPT1B (carnitine palmitoyltransferase 1B)
- PNLIP (pancreatic lipase)
- APOA4 (apolipoprotein A4)
- PNPLA3 (patatin like domain 3, 1-acylglycerol-3-phosphate O-acyltransferase)
- CETP (cholesteryl ester transfer protein)

Gene set: TG(22:0/22:6(4Z,7Z,10Z,13Z,16Z,19Z)/18:4(6Z,9Z,12Z,15Z))
Link: http://www.hmdb.ca/metabolites/HMDB46975
